TG(18:4(6Z,9Z,12Z,15Z)/18:1(11Z)/20:5(5Z,8Z,11Z,14Z,17Z))
Homo sapiens, Harmonizome dataset HMDB Metabolites of Enzymes

Link: http://www.hmdb.ca/metabolites/HMDB55413
Set type: metabolite
Association: protein-metabolite associations by manual literature curation
Measurement: association by literature curation

Genes (34):
APOA1, APOA4, APOA5, APOB, APOC3, APOE, CD36, CEL, CES1, CETP, CPT1A, CPT1B, CPT2, DGAT1, DGAT2, LIPA, LIPC, LIPE, LIPF, LIPG, LPL, MGLL, MOGAT1, MOGAT2, MOGAT3,
MTTP, P4HB, PLB1, PNLIP, PNLIPRP1, PNLIPRP2, PNPLA3, PNPLA4, SLC27A1
